Disease: hereditary angioedema 3
Species: Rattus norvegicus
Database: Alliance of Genome Resources disease annotations
Description: A hereditary angioedema that is characterized clinically by recurrent skin swelling, abdominal pain attacks, and potentially life-threatening upper airway obstruction and that has material basis in heterozygous mutation in the gene encoding coagulation factor XII (F12) on chromosome 5q35.3.
Identifier: DOID:0080940
Synonyms: estrogen related HAE; estrogen sensitive HAE; Estrogen Sensitive Hereditary Angioedema; HAE3; HAE III; HAE with normal C1 inhibitor concentration and function
Parent terms: is a hereditary angioedema
Evidence codes: IEA electronic annotation

Associated genes (1):
- F12 (coagulation factor XII): implicated via orthology, IEA based on F12 (Hsa)
